# GCCUCUU

Organism: Homo sapiens
Source: miEAA, miRBase Seed family mature

microRNAs (2):
- hsa-miR-2682-3p
- hsa-miR-6781-3p
